Set: PMC3500769-srep00875-s3.xls-CEBP-Time 4 CEBPA
Species: Homo sapiens
Database: Enrichr library Rummagene transcription factors
Study: PMC3500769
Set type: gene sets mined from supplementary tables of open-access papers
Resource: https://rummagene.com/

Genes (340):
CA10, NTNG1, TRPM7, TUBD1, KIAA0513, PRMT6, USH2A, TBX4, LYSMD2, ARHGAP5, KCNK2, ODR4, BRIP1, BCAS3, MYO5A, MAGI3, LHX8, LYPLAL1, FAM163A, PARN, PFDN4, PGF, TTLL5, ESD, CACNA1E,
PTPRM, RAD51B, RPS6KB1, KRT36, EEIG2, DNAJA3, MTIF3, NELL1, KRT27, PSMA1, CASQ2, SULF2, STX6, LRRC4C, SEC22B, NOTCH2, MAPKAPK2, XCL1, PPM1A, NCOA3, ITPR2, SUSD6, GINS2, DCLRE1B, ARID4B,
CDC73, ATP8B4, TEX2, PPM1E, LDHA, HRNR, C4BPA, MPHOSPH6, AP4B1, PICALM, RBM38, TTC6, LHX9, ABTB3, PTPN1, PDE4DIP, TPX2, PRPF40B, ANKRD11, LPCAT3, MSRB3, RGS8, XCL2, SPO11, LRRC42,
ZNF880, ARHGAP28, GAB2, GAB4, SLC6A5, CDH2, PTPN22, BCL9, VAPB, WWP2, DTWD1, PRORP, HLF, SYTL2, TMEM260, RAB22A, SIKE1, PKP1, FAM217B, PECAM1, PCNX4, TCHHL1, LAMC1, MDGA2, ZNF217,
SERP2, EIF4B, NAP1L4, TRIM37, SPG7, ATP4A, MRPL48, PELI2, SLC25A24, LRRC74A, PHACTR3, CDH4, DTD1, CHEK2, SIPA1L1, ADCK1, CHCT1, FANK1, CEP128, NHLH2, ATP1A1, APPBP2, PPFIA2, HIPK1, DKK3,
PLAAT5, TSC22D1, VAV3, PREX1, SYCP1, IER5, SLC27A2, MON1B, USP8, BTBD7, RBFOX1, MED13, ONECUT1, FMO3, USH1C, BCL2L15, IRF8, GNG2, WWOX, TBX2, SRGAP1, USP14, TIPE3, FOXA1, SSTR1,
NRXN3, CPSF6, WDR72, MACROD1, CFH, CHD1L, SIX4, RAD51C, KIF16B, PPM1D, FJX1, RSBN1, FREM2, AVPR1B, CA4, MAB21L3, INTS2, MIS18BP1, FANCA, ESR2, PDZK1, USP15, OR9K2, WDR25, RRP15,
EFCAB3, AGBL4, MIPOL1, RIPOR3, SYT6, ZC3H13, APP, PRELID3B, VTCN1, ASTN1, ERGIC3, RGS2, MRGBP, STN1, TRHDE, BMP7, SPATA17, FAABTP, HEATR6, TSHB, ARNT, EDN3, KRT78, FRMD6, KCNH6,
VANGL1, BCAS1, CBLN4, MARCHF10, EYA2, ZBP1, DMXL2, CTCFL, CSRP1, GPR52, ZCCHC14, ATP2B4, MAN1C1, LRRIQ1, EIF2B2, TSHZ2, AVPR1A, ZBTB1, CRNN, GPATCH2, MPPED2, GNB5, SLC24A4, KCNH5, MFAP4,
CR2, ITPK1, PMEPA1, PRIMA1, TRIM33, FUT8, RGSL1, NLE1, UBASH3A, RAP1BL, VMP1, PRKCH, TIPE2, B3GALT2, GPHN, FBXO31, LEMD1, CYP24A1, OTOR, DOK5, HYDIN, SP7, DENND2C, NAP1L1, ARFGEF2,
MAF, TFAP2C, SPATA7, TMTC2, UVRAG, VAC14, FIBIN, SNX5, PDILT, CSDE1, PLA2G4A, BCAS2, KCND3, OLFML3, PTPRT, CDC27, NMNAT2, NKX2-3, HDC, MC3R, PDZK1P1, EHF, HIVEP3, FOXA2, SPTLC2,
STX16, TEX14, NRAS, LTBP2, SLC22A15, CD2, CCN1, JPH3, ARID4A, DEXI, SKAP1, ITGA10, RAP1B, FOXN3, RTEL1, NR5A2, USP6, CAPN5, CCDC181, NPEPL1, REG4, ESRRG, WDR74, F3, LRCH1,
PARD6B, LPIN3, PLCG1, SPPL2A, USP32, TGFB2, GABPB2, SKA2, CDH13, CRISPLD2, PDE3A, NGF, PSMB4, CERS2, TSPAN2, EMSY, WIF1, DLST, PARVA, L3MBTL4, ABCA8, ANP32E, MYLK2, PCK1, CCDC177,
HTR2A, BRMS1L, KCNT2, POLR3GL, PHTF1, ZMYND8, TASP1, RGS6, LRFN5, RGS5, GET1, ATP9A, SCYL2, AMPD1, HCK
